GO term: malate dehydrogenase activity
Species: Canis lupus familiaris
Database: Gene Ontology annotations
Description: Catalysis of the reversible conversion of pyruvate or oxaloacetate to malate.
Identifier: GO:0016615
Parent terms: is a oxidoreductase activity, acting on CH-OH group of donors
Child terms with annotated genes: malic enzyme activity (3); L-malate dehydrogenase (NAD+) activity (6)
Aspect: molecular function
Evidence codes: IEA electronic annotation

Genes annotated directly: enables, IEA (4):
MDH2, A0A8I3S3J3, MDH1, MDH1B

Further genes annotated to more specific terms (5):
- A0A8I3PHB7
- A0A8I3S5A9
- ME1 (malic enzyme 1)
- ME2 (malic enzyme 2)
- ME3 (malic enzyme 3)
